# intramolecular transferase activity phosphotransferases

Organism: Homo sapiens
Source: miEAA, miRPathDB GO Molecular function mature

microRNAs (19):
hsa-miR-1233-5p hsa-miR-3184-5p hsa-miR-3907 hsa-miR-3944-5p hsa-miR-4268 hsa-miR-4302 hsa-miR-4448 hsa-miR-4504 hsa-miR-4688 hsa-miR-4697-3p hsa-miR-615-3p hsa-miR-657 hsa-miR-6733-3p hsa-miR-6743-5p hsa-miR-6772-3p hsa-miR-6778-5p hsa-miR-6801-5p hsa-miR-7112-5p hsa-miR-7845-5p
